WP_PHOTODYNAMIC_THERAPY_INDUCED_AP_1_SURVIVAL_SIGNALING
Homo sapiens, MSigDB 2026.2.Hs, WikiPathways

Photodynamic therapy induced AP 1 survival signaling

Exact source: WP3611

Members (51):
ADAMTSL4-AS1, ATF2, BAK1, BAX, BCL2, BCL2L1, BCL2L11, BCL3, BID, BMF, CCNA2, CCND1, CCNE1, CDKN1A, CDKN2A, CFLAR, EGFR, ELK1, FAS, FASLG, FGF7, FOS, HBEGF, HSP90AA1, IFNG,
IL2, IL6, JUN, JUNB, MAP2K3, MAP2K4, MAP2K6, MAP2K7, MAP3K5, MAPK11, MAPK12, MAPK13, MAPK14, MAPK8, MCL1, MMP2, NFE2L2, PDGFRA, RB1, TNF, TNFRSF1A, TNFSF10, TP53, TRAF2, TRAF5,
TRAF6
